Relations of Homo sapiens WIPF2 in curated interaction databases, through Pathway Commons

WIPF2 interacts with ABI1 (HPRD) [PMID 16055720]; ACTB (BioGRID) [PMID 34079125]; ACTC1 (BioGRID) [PMID 30890647]; ACTG1 (BioGRID) [PMID 35271311]; APBB1 (BioGRID/HPRD) [PMID 16055720]; CDC42 (BioGRID) [PMID 31871319]; CDH1 (BioGRID) [PMID 25468996]; CEP192 (IntAct) [PMID 35709258]; CYFIP2 (HPRD) [PMID 16055720]; DNMBP (BioGRID/HPRD) [PMID 14506234]; EIF4A3 (BioGRID) [PMID 22939629]; ENAH (HPRD) [PMID 16055720]; FGA (BioGRID) [PMID 35271311]; FGFR1 (IntAct/BioGRID) [PMID 35384245]; FGFR4 (IntAct/BioGRID) [PMID 35384245]; GRB2 (IntAct/BioGRID) [PMID 20936779, 21706016, 21988832, 28514442, 31980649, 33961781]; HDLBP (BioGRID) [PMID 36244648]; HNRNPDL (BioGRID) [PMID 22939629]; ITSN2 (BioGRID) [PMID 22558309]; NCK1 (IntAct/BioGRID) [PMID 26496610, 33961781]; NCK2 (IntAct/BioGRID/HPRD) [PMID 12213210, 26186194, 28514442, 33961781]; NCKAP1 (HPRD) [PMID 16055720]; PACSIN2 (IntAct/BioGRID) [PMID 26186194, 28514442, 33961781]; PFN1 (HPRD) [PMID 12213210]; PRSS21 (HPRD) [PMID 16055720].
WIPF2 interacts with PTP4A2 (BioGRID) [PMID 36300783]; RAF1 (BioGRID) [PMID 36244648]; RHOJ (BioGRID) [PMID 31871319]; RHOV (BioGRID) [PMID 31871319]; RIGI (BioGRID) [PMID 32513696]; SH3KBP1 (BioGRID) [PMID 19531213]; SLC4A1AP (BioGRID) [PMID 22939629]; SORBS3 (IntAct/BioGRID) [PMID 32296183]; TCERG1 (BioGRID) [PMID 16055720]; TRIM25 (BioGRID) [PMID 29117863]; TVP23A (IntAct/BioGRID) [PMID 32296183]; TXLNG (BioGRID) [PMID 22939629]; VASP (HPRD) [PMID 16055720]; WAS (BioGRID/HPRD) [PMID 12213210, 16055720, 21988832]; WASF2 (HPRD) [PMID 16055720]; WASL (IntAct/BioGRID/HPRD) [PMID 16055720, 22939629, 23414517, 28514442, 32296183, 33961781 and 1 more]; WIPF1 (HPRD) [PMID 16055720]; WWOX (IntAct/BioGRID) [PMID 16055720, 24550385]; ZFAND5 (BioGRID) [PMID 22939629]; ZNF830 (BioGRID) [PMID 22939629].